# PIMOBENDAN

Organism: Homo sapiens
Source: Probes & Drugs

Targets (6):
- ABCB11 (ATP binding cassette subfamily B member 11): biochemical pActivity 4.16
- ADORA2A (adenosine A2a receptor): biochemical pActivity 4.96
- AGTR1 (angiotensin II receptor type 1): biochemical pActivity 4.77
- MAOA (monoamine oxidase A): biochemical pActivity 5.2
- PDE3A (phosphodiesterase 3A): biochemical pActivity 6.35
- PDE3B (phosphodiesterase 3B): biochemical pActivity 5.56
